abdominal 2 ventral longitudinal muscle
Drosophila melanogaster, FlyBase phenotype annotations (phenotypic class, or the anatomical structure affected)

Any ventral longitudinal muscle (FBbt:00058315) that is part of some abdominal segment 2 (FBbt:00000023).

Identifier: FBbt:00058528
Synonyms: A2 VL
Parent terms: is a A1-7 ventral longitudinal muscle; is a abdominal 2 longitudinal muscle
Child terms with annotated genes: abdominal 2 ventral longitudinal muscle cell (7); abdominal 2 ventral longitudinal muscle 1 (3); abdominal 2 ventral longitudinal muscle 2 (1); abdominal 2 ventral longitudinal muscle 3 (2); abdominal 2 ventral longitudinal muscle 4 (4)

Genes whose perturbation gives this phenotype (1):
- shi (shibire): shi<2> (conditional ts) PMID:15824135

Further genes annotated to more specific terms (7):
Fas3, if, insc, mys, numb, rho, Tig
